Phocomelia
Homo sapiens, DisGeNET, all sources

UMLS: C0031575
Class: Congenital Abnormality

Score 0.1 to 0.3 (6):
- ESCO2 (establishment of sister chromatid cohesion N-acetyltransferase 2)
- WNT7A (Wnt family member 7A)
- TBX5 (T-box transcription factor 5)
- RBM8A (RNA binding motif protein 8A)
- SF3B4 (splicing factor 3b subunit 4)
- NIPBL (NIPBL cohesin loading factor)

Score below 0.1, mostly text-mined (3):
- GNAS (GNAS complex locus)
- SMC3 (structural maintenance of chromosomes 3)
- SALL4 (spalt like transcription factor 4)
